Organism: Homo sapiens
Source: Gene Ontology annotations
Aspect: biological process
Evidence codes: IBA biological aspect of ancestor

Genes annotated directly (1):
- TDRD3 (tudor domain containing 3): involved in, IBA

GO term: siRNA-mediated heterochromatin formation
The formation of heterochromatin into a heterochromatin domain by a process mediated by a small interfering siRNA.
Identifier: GO:0141194
Parent terms: is a regulatory ncRNA-mediated heterochromatin formation
